Organism: Mus musculus
Source: Gene Ontology annotations
Aspect: molecular function
Evidence codes: IEA electronic annotation; ISO sequence orthology

Genes annotated directly (1):
- Il5ra: enables, IEA; ISO

GO term: interleukin-5 receptor activity
Combining with interleukin-5 and transmitting the signal from one side of the membrane to the other to initiate a change in cell activity.
Identifier: GO:0004914
Synonyms: IL-5 receptor activity; IL-5R
Parent terms: is a cytokine receptor activity
